Organism: Mus musculus
Source: miEAA, miRWalk GO mature

microRNAs (2):
mmu-miR-301b-3p mmu-miR-30e-5p

microRNA set: GO0016556 mrna modification
